pre-B cell allelic exclusion
Mus musculus, Gene Ontology annotations

Expression of a single heavy chain allele during pre-B cell differentiation.

Identifier: GO:0002331
Synonyms: pre-B lymphocyte allelic exclusion
Parent terms: is a regulation of gene expression; part of pre-B cell differentiation
Aspect: biological process
Evidence codes: IMP mutant phenotype

Genes annotated directly (4):
- Atm (ataxia telangiectasia mutated): involved in, IMP PMID:19448632
- Ighm (immunoglobulin heavy constant mu): involved in, IMP PMID:1545868
- Rag1 (recombination activating 1): involved in, IMP PMID:19448632
- Rag2 (recombination activating gene 2): involved in, IMP PMID:19448632
